regulation of bile acid secretion
Sus scrofa, Gene Ontology annotations

Any process that modulates the frequency, rate or extent of the controlled release of bile acid from a cell or a tissue.

Identifier: GO:0120188
Parent terms: is a regulation of organic acid transport; is a regulation of secretion
Regulates: regulates bile acid secretion
Aspect: biological process
Evidence codes: IEA electronic annotation

Genes annotated directly (1):
- CES1 (carboxylesterase 1): involved in, IEA
